increased circulating dihydrotestosterone level
Mus musculus, Mouse Genome Informatics, Mammalian Phenotype annotations of single-gene genotypes

greater than normal blood concentration of this potent androgenic metabolite of testosterone

Identifier: MP:0003509
Synonyms: increased circulating levels of dihydrotestosterone
Parent terms: is a abnormal circulating dihydrotestosterone level; is a increased circulating hormone level

Genes whose perturbation gives this phenotype (3):
- Lrp2 (low density lipoprotein receptor-related protein 2): Lrp2<tm1Her>/Lrp2<tm1Her> PMID:16143106
- Cyp19a1 (cytochrome P450, family 19, subfamily a, polypeptide 1): Cyp19a1<tm1Esi>/Cyp19a1<tm1Esi> PMID:11356695
- Hsd17b3 (hydroxysteroid (17-beta) dehydrogenase 3): Hsd17b3<tm1.2Mpo>/Hsd17b3<tm1.2Mpo> PMID:32190925
